VCX (Homo sapiens): relations recorded in curated interaction databases

VCX interacts with FAM9A (BioGRID) [PMID 32296183]; RAD54L2 (BioGRID) [PMID 32296183]; ZNF668 (BioGRID) [PMID 32296183]; ZSCAN12 (BioGRID) [PMID 32296183].